Organism: Mus musculus
Source: miEAA, GO Annotations indirect mature

microRNAs (6):
- mmu-miR-1195
- mmu-miR-804
- mmu-miR-3089-5p
- mmu-miR-5135
- mmu-miR-376c-3p
- mmu-miR-758-3p

microRNA set: cytoophidium (GO:0097268)
